Organism: Drosophila melanogaster
Source: Gene Ontology annotations
Aspect: cellular component
Evidence codes: IBA biological aspect of ancestor; IDA direct assay; IEA electronic annotation; IPI physical interaction

Genes annotated directly (3):
- CG5790 (uncharacterized protein): part of, IDA PMID:25451925; IEA
- chif (chiffon): part of, IDA PMID:25451925; IPI PMID:25451925; IBA
- Cdc7: part of, IDA PMID:25451925; IPI PMID:25451925; IEA

GO term: Dbf4-dependent protein kinase complex
A heterodimeric protein complex required for the activation of DNA replication origins; comprises a catalytic subunit and a regulatory subunit (in Saccharomyces, Cdc7p and Dbf4p, respectively); complexes identified in other species generally contain proteins related to the Saccharomyces proteins.
Identifier: GO:0031431
Synonyms: DDK
Parent terms: is a nuclear protein-containing complex; is a serine/threonine protein kinase complex
